# Naive T(Th0) cell, Pancreas, Pancreatic Ductal Adenocarcinoma

Organism: Mus musculus
Source: CellMarker 2.0
Tissue: Pancreas
Condition: Pancreatic Ductal Adenocarcinoma

Marker genes (2):
- Ccr725: experiment (PMID 32719347)
- Sell (selectin, lymphocyte): reported as CD62L; experiment (PMID 32719347)

Cell Ontology: CL:0000898
Papers: High-dimensional single-cell analysis delineates radiofrequency ablation induced immune microenvironmental remodeling in pancreatic cancer. Cell death & disease 2020 (PMID 32719347)
